Organism: Homo sapiens
Source: KEA3, BioGRID 2021 library
Content: binding partners from BioGRID

Interacting proteins (13):
TST, PRKCZ, PTEN, CIT, MAL, GRM2, CDC25B, FASN, ACVRL1, HSP90AA1, LCK, INPP1, MAPK12

Kinase: AMHR2 (anti-Mullerian hormone receptor type 2)
